Transcription factor: ARID5A (AT-rich interaction domain 5A)
Species: Homo sapiens
Database: ChEA3 tissue library, adipose
Content: genes co-expressed with the factor in samples of this tissue

Co-expressed genes (300):
SOCS3, KDM6B, CSRNP1, SBNO2, TRIB1, JUNB, ELL, FOSL2, ADAMTS4, ETS2, SEMA4A, SLC25A25, C11orf96, NFATC1, MIDN, PDCD1, NFKBID, SELE, C2CD4B, RFX2, MYC, RALGDS, UBE2CP3, NR4A3, GADD45B,
SERTAD1, LMNA, PIM1, PLK3, MCL1, SEMA6B, ITPKC, KLF4, SOX17, SLC2A3, SIK1, PPRC1, C11orf91, TLNRD1, FOSB, NOS3, ADAMTS9, ADAMTS1, RPL3P6, MAP3K14, NR4A1, IL4R, RP11-16E23.4, JUND, THBD,
PPP1R15B, ZFP36, PPP1R15A, SEMA4C, SH3TC1, HBEGF, SPSB1, RPS16P5, PEBP1P3, CDC42EP2, C3orf36, NFATC2, CORO7, STAB1, CTD-2036J7.1, RP5-916O11.3, DOT1L, CCL2, USP36, RTEL1-TNFRSF6B, MAP3K8, LMTK1, RARA, TAMALIN, DUSP1,
ARHGAP45, FES, RP11-274J7.3, SH2B2, MARK2P8, PDE4B, CEMIP2, NFKB1, OSM, IER2, RP1-47A17.1, CDH19, LONRF3, RP11-86K22.1, SIPA1, RP11-293A21.2, RP11-43D4.2, UPP1, IGHV4-28, BCL3, RP11-486B10.4, CH17-60O17.5, RNF122, CXCL2, PTP4A3,
RPL12P31, RHOB, ZNF276, PLSCR2, GPRC5A, ZNF460, CEBPD, CDC42EP4, MAFK, MROH5, NFKBIZ, RHBDF2, ARHGAP4, IGHV4-61, EVA1C, IGHA2, RP11-391L3.5, BRD1, CHD1, EGR3, NAMPT, RELB, VPS37B, FOS, TEDC1,
NLRP3, SLC12A7, PIM3, NFKB2, GPRC5D, ATF3, TRIM47, RPS20P15, CYTH1, BANF1P1, BHLHE40, RFX1, GPR132, RP11-631M6.3, RELT, IGKV1-33, CCL8, TBX20, IRF1, CCDC88B, ADAM8, MAT2A, PDCL3P5, IGHG2, MAP3K11,
ADAMTSL2, HELZ2, ALDH7A1P2, DLC1, IGHV3-33, DYNLT4, AC141272.1, OR52N1, IGHV4-55, CYSLTR2, CHSY1, ZNF331, MOB3C, NBEAL2, CH17-212P11.4, RP11-415I12.2, JUN, GSDMD, IGHA1, TYMP, RNF19B, AXIN1, SAMSN1, IGLV3-21, IGKV1D-13,
MARCHF3, IGHV2-26, IGLV1-40, AC096921.2, CHRD, TFEB, IGLV1-51, OR52N5, ACSM6, IGHG3, RP11-384A12.1, IGLV3-19, CREM, ERF, IGKV3-15, LINGO3, GRK2, CD14, RAB3IL1, IGHV3-21, RRP12, CH25H, IGLC3, SLFNL1, BLZF2P,
IGLV2-11, EIF4EP1, IGHV3-74, GAK, ZBTB17, RGS16, IGHG1, DUSP2, PHRF1, ARAP2, FBXW4P1, ARFRP1, STARD8, METRNL, IGLC7, SLC37A1, WDFY4, NR4A2, IGHV1-2, CH17-60O17.7, IGHV4-39, IGHV1-46, IGKV4-1, SHB, ZSCAN18,
HSPA1A, RP11-354B3.1, CH17-212P11.5, ETF1P2, TRPM2, AKNA, RP11-392A14.9, RP11-294C11.2, ADAMTSL4, CRIP2, ARC, AC233755.1, IGLV1-47, DHX34, IGLV2-23, KIFC3, IGHV3-43, SOCS1, MAP3K6, FGFR1, ADGRB3, RP11-456P18.2, LETM2, EGFL7, IGKV3OR2-268,
MMP19, CTC-232P5.4, IGLV6-57, IGKC, IGLC1, IGHV1OR15-9, IGKJ4, DGKD, ATAD3B, DOC2B, PRELID1P3, NOTCH1, IGHV1-24, RP11-117N2.2, GAS7, IGKV1-27, SLC25A44, IGLL5, RPL4P6, C7, MAP3K3, TMC6, LRP1, IL17REL, GMEB2,
CABIN1, RHPN1, IGHJ4, REXO1, RP11-436M15.1, RPS20P22, IGLVI-70, ARHGEF1, IGHJ6, CTD-2007N20.1, ICAM1, PGS1, PTPRE, IGLV1-41, ALOX5, RP11-107K17.2, RP11-745A24.1, IGHV1-18, PPP1R12C, DCHS1, IRF7, DBNL, DCAF15, SLCO4A1, DHH
